Organism: Homo sapiens
Source: Enrichr library PheWeb 2019
Set type: genes mapped to variants associated with a trait
Resource: http://pheweb.sph.umich.edu/

Genes (21):
RP11-116D17.1, SPANXN1, ADAMTS18, HGF, CDH4, SDK2, NEK6, ITGBL1, ABCB9, KLHL29, SLITRK2, AGK, ANKRD34C, POU2F1, CNTN1, ABHD17C, SCP2D1-AS1, PNMA6B, ARNT2, NIPA1, MRTFA

Gene list: Exophthalmos
